# late endosome to vacuole transport (GO:0045324)

Organism: Danio rerio
Source: FishEnrichr library GO Biological Process 2018
Set type: genes annotated to a Gene Ontology biological process

Genes (12):
- becn1 (beclin 1, autophagy related)
- chmp1a (charged multivesicular body protein 1A)
- chmp1b (charged multivesicular body protein 1B)
- chmp2a (charged multivesicular body protein 2A)
- chmp2ba (charged multivesicular body protein 2Ba)
- chmp2bb (charged multivesicular body protein 2Bb)
- chmp3 (charged multivesicular body protein 3)
- chmp7 (charged multivesicular body protein 7)
- leprot (leptin receptor overlapping transcript)
- pik3r4 (phosphoinositide-3-kinase, regulatory subunit 4)
- tmem50a (transmembrane protein 50A)
- zgc:92045 (zgc:92045)
